Disease: frontonasal dysplasia 3
Species: Caenorhabditis elegans
Database: Alliance of Genome Resources disease annotations
Description: A frontonasal dysplasia that has material basis in homozygous mutation in the ALX1 gene on chromosome 12q21.
Identifier: DOID:0081047
Synonyms: ALX1-RELATED CONDITION; FND3; FRONTONASAL DYSPLASIA - SEVERE MICROPHTHALMIA - SEVERE FACIAL CLEFTING SYNDROME
Parent terms: is a autosomal recessive disease; is a frontonasal dysplasia; is a intellectual disability; is a microphthalmia; is a cleft palate; is a Hypertelorism
Evidence codes: IEA electronic annotation

Associated genes (2):
- dsc-1 (Homeobox protein dsc-1): implicated via orthology, IEA based on Alx1 (Mmu)
- ceh-53 (Homeobox domain-containing protein): implicated via orthology, IEA based on ALX1 (Hsa), Alx1 (Mmu)
